# Ischemic cardiac disease

Organism: Rattus norvegicus
Source: miEAA, MNDR mature

microRNAs (1):
rno-miR-138-5p
